Renal calcium wasting
Homo sapiens, Human Phenotype Ontology gene annotations

High urine calcium in the presence of hypocalcemia.

Identifier: HP:0012637
Synonyms: Kidney Ca wasting; Kidney Ca2+ wasting; Kidney calcium wasting; Renal Ca wasting; Renal Ca2+ wasting
Parent terms: is a Abnormality of urine calcium concentration

Genes with this phenotype in their diseases (3):
- CLDN19 (claudin 19): renal hypomagnesemia 5 with ocular involvement (OMIM:248190)
- ADCY10 (adenylate cyclase 10): Idiopathic hypercalciuria (ORPHA:2197, obligate)
- CLDN16 (claudin 16): renal hypomagnesemia 3 (OMIM:248250, 2/2)
